Organism: Candida parapsilosis CDC317
Source: Gene Ontology annotations
Aspect: biological process
Evidence codes: IEA electronic annotation

Genes annotated directly (1):
- YDC1 (alkaline dihydroceramidase): acts upstream of or within, IEA

Further genes annotated to more specific terms (1):
LAC1

GO term: ceramide metabolic process
The chemical reactions and pathways involving ceramides, any N-acylated sphingoid.
Identifier: GO:0006672
Synonyms: ceramide metabolism
Parent terms: is a sphingolipid metabolic process
Child terms with annotated genes: ceramide biosynthetic process (1)
